Organism: Bos taurus
Source: Gene Ontology annotations
Aspect: molecular function
Evidence codes: IEA electronic annotation

Genes annotated directly (3):
- HSD17B10 (hydroxysteroid 17-beta dehydrogenase 10): enables, IEA
- EHHADH (enoyl-CoA hydratase and 3-hydroxyacyl CoA dehydrogenase): enables, IEA
- HADHA (hydroxyacyl-CoA dehydrogenase trifunctional multienzyme complex subunit alpha): enables, IEA

GO term: long-chain (3S)-3-hydroxyacyl-CoA dehydrogenase (NAD+) activity
Catalysis of the reaction: a long-chain (3S)-3-hydroxy fatty acyl-CoA + NAD+ = a long-chain 3-oxo-fatty acyl-CoA + H+ + NADH. A long-chain fatty acid has an aliphatic tail containing 13 to 22 carbons.
Identifier: GO:0016509
Parent terms: is a (3S)-3-hydroxyacyl-CoA dehydrogenase (NAD+) activity
